Organism: Rattus norvegicus
Source: Rat Genome Database disease ontology annotations
Evidence codes: ISO sequence orthology

Genes annotated directly (1):
- Klc4 (kinesin light chain 4): ISO from OMIM; ISO from ClinVar PMID:25741868

Disease: early-childhood-onset neurodegeneration with retinitis pigmentosa, sensorineural hearing loss, and demyelinating peripheral neuropathy
A neurodegenerative disease characterized by onset in early childhood of progressive walking difficulties, progressive visual impairment and blindness due to retinitis pigmentosa, sensorineural hearing loss, demyelinating peripheral neuropathy, and severely impaired intellectual development with poor or absent speech that has material basis in homozygous mutation in the KLC4 gene on chromosome 6p21.
Identifier: DOID:0070806
Synonyms: CONDRHN; NEURODEGENERATION, EARLY-CHILDHOOD-ONSET, WITH RETINITIS PIGMENTOSA, SENSORINEURAL HEARING LOSS, AND DEMYELINATING PERIPHERAL NEUROPATHY
Parent terms: is a autosomal recessive disease; is a sensorineural hearing loss; is a retinitis pigmentosa; is a neurodegenerative disease; is a neuropathy
